Set: Mitochondrial Dna Mutation
Species: Homo sapiens
Database: Harmonizome dataset DisGeNET Gene-Disease Associations
Link: https://www.disgenet.org/browser/0/1/0/C0948444
Set type: disease
Association: gene-disease associations curated from genetic association studies
Measurement: genetic association by data aggregation from genome-wide association and other genetic association studies

Genes (22):
- ACTB (actin beta)
- AQP4 (aquaporin 4)
- CA8 (carbonic anhydrase 8 (inactive))
- COQ7 (coenzyme Q7, hydroxylase)
- COX8A (cytochrome c oxidase subunit 8A)
- GJB2 (gap junction protein beta 2)
- INS (insulin)
- MT-CO1 (mitochondrially encoded cytochrome c oxidase I)
- MT-CYB (mitochondrially encoded cytochrome b)
- MT-ND2 (mitochondrially encoded NADH dehydrogenase 2)
- MT-ND3 (mitochondrially encoded NADH dehydrogenase 3)
- MT-ND4 (mitochondrially encoded NADH dehydrogenase 4)
- MT-ND6 (mitochondrially encoded NADH dehydrogenase 6)
- NOTCH3 (notch receptor 3)
- NPTX2 (neuronal pentraxin 2)
- PGD (phosphogluconate dehydrogenase)
- PIK3CA (phosphatidylinositol-4,5-bisphosphate 3-kinase catalytic subunit alpha)
- PIK3CB (phosphatidylinositol-4,5-bisphosphate 3-kinase catalytic subunit beta)
- PIK3CD (phosphatidylinositol-4,5-bisphosphate 3-kinase catalytic subunit delta)
- PIK3CG (phosphatidylinositol-4,5-bisphosphate 3-kinase catalytic subunit gamma)
- RXRA (retinoid X receptor alpha)
- YARS2 (tyrosyl-tRNA synthetase 2)
